# PD227726

Organism: Homo sapiens
Source: Probes & Drugs

Targets (6):
- HTT (huntingtin): biochemical pActivity 4.45
- FFP: biochemical pActivity 4.35
- HPGD (15-hydroxyprostaglandin dehydrogenase): biochemical pActivity 4.5
- HSD17B10 (hydroxysteroid 17-beta dehydrogenase 10): biochemical pActivity 5.0
- NPSR1 (neuropeptide S receptor 1): biochemical pActivity 5.0
- ALDH1A1 (aldehyde dehydrogenase 1 family member A1): biochemical pActivity 4.65
